Organism: Homo sapiens
Source: ChEA3 tissue library, adipose
Content: genes co-expressed with the factor in samples of this tissue

Co-expressed genes (300):
NOL4, POU2F3, PEAK3, NEUROD1, MEIOSIN, CFAP107, MIP, FAM74A4, NR6A1, RP1-34L19.1, LPAR3, RBM22P2, SLC13A1, UBTFL11, SLC35G3, BRD7P1, CA14, NLGN3, RP4-673D20.6, EEF1A1P31, RBFOX3, OR7E21P, NIFKP4, AC008686.1, CRB1,
RP11-356C4.6, LRRC19, OR7E55P, AOC1, RP5-928E24.4, RP3-455H14.1, PHF5AP1, RP11-451G4.2, RP11-548H18.2, HTATSF1P1, KRTAP5-4, MDGA2, STK33P1, RP11-179A10.2, CCNL2P1, THRAP3P1, RPL6P2, TBC1D3JP, PRAMEF17, RP11-525E9.1, RP11-109N23.5, TNRC18P3, AP000357.4, RP11-375N9.2, OR7E148P,
CH507-42P11.1, MKI67P1, KB-1980E6.2, RP11-47F1.1, DNAJC19P1, OR4F6, MTRF1LP2, HMGN1P30, CTB-60B18.10, YBX2P1, RP11-159K7.1, PTGES3P3, SEC63P2, CBX1P2, UBE2V1P9, RP3-347M6.2, RP11-349G13.3, AANAT, RP11-567O18.1, ABC7-42418200C9.1, RP11-603J24.7, RP11-72K17.1, Z69890.1, C10orf67, ABC13-47656900H15.1,
AC140076.1, TUBBP2, RPL7P10, IL1RAPL1, RP11-680E19.1, RP11-694O4.1, GBA3, WI2-89927D4.1, CENPUP2, SMIM18, EPHX4, RPS4XP13, AC005752.10, RP11-423E7.1, STPG2, AC009948.7, CTD-2017C7.3, OTUD4P1, SERBP1P5, UNC93B3, RPS7P1, RPS13P2, AC138517.6, TAGLN2P1, FTOP1,
TAS2R3, CYP51A1P2, RP11-820K3.2, EEF1A1P33, NRBF2P5, PRKCZ, AKNAD1, RP11-571F15.3, RP1-179N16.3, RBMXP4, AICDA, ZNF285, RP11-484L7.1, PSMC1P2, USP27X, GJA1P1, ADD2, TNFSF15, TPI1P1, TMEM121B, FTH1P11, NUCLEOLINP1, AC083899.1, AP004289.2, TAT,
RP1-296G17.3, PCSK2, KCTD9P1, NKX3-1, KRT18P5, CTD-2521M24.13, SLC18A1, NFE2L3P1, RP11-234A1.1, RP11-15G8.1, RP11-101E3.5, XKR4, COL19A1, TPT1P4, BEND2, DAW1, TUBBP1, OPRK1, TMEM239, MKRN9P, BIRC7, RPL7P21, ATP8A2, PLD5, MTCO3P11,
BCORP1, ALG1L1P, MARVELD2, ZNF492, GP1BA, AC074141.3, ATP2C2, TTC39C, TNIP3, PABPC1L2A, MYH7B, WBP2NL, EEF1A1P25, ARHGAP44, AC012454.4, SYCP3, HDAC1P2, LIN52, DPP6, SUCLG2P4, CCNB3P1, B3GALT1, TPH1, LCA5L, CTD-2370N5.3,
MIR9-1HG, TATDN2P3, AC004076.9, MIA2, SULT1A1, CACNA1A, RP11-542C16.2, EFR3B, BTNL8, CD3G, CCR4, RP11-44F14.1, GDAP1L1, HMGN2P3, AGBL2, CDKL1, PPIAL4G, FAM186B, STAG2, DLGAP1, PPIL6, SLC25A48, SERAC1, PSMC1P10, RNASEH2B,
BTBD9, STK31, FGF8, LTB4R, ZNF786, FTH1P7, MYO15A, WIPF3, MMACHC, VRK3, LANCL3, SLC60A2P1, SLC26A4, GCNT3, CACNA1E, AGAP14P, CYCSP35, MS4A2, KCNJ3, PPM1N, DDX11L9, LRRC37A, KCTD4, DSTNP1, MIX23,
SERPIND1, ELAVL3, SAMD12, SH3TC2, GPATCH2, CFAP157, CADPS, PGBD4, GBP1P1, ZNF333, HSPA1B, ACVR2B, RP11-38O23.4, RPL7P9, TRIM72, EMX2, SLC36A2, ZNF546, CLC, TTC22, CELF5, KCNMB1, SLC30A7, ELAPOR1, SLX4IP,
ZNF652, RNF39, ZNF483, DCLRE1C, ZNF280B, ETFBKMT, SCUBE1, TFAP2B, TIMM50, SFI1, DYNLT2, B3GAT2, ERP27, RP11-354K4.1, RPGRIP1, ALG14, ARGFXP1, HNF1B, MYO3B, INTS6, DCUN1D3, CNNM2, RSKR, KCNJ15, CTD-2062F14.2,
AL031664.1, ZSWIM1, BCDIN3D, ADRB1, FBXO24, VMAC, MIR1915HG, RP11-147I3.1, PCDHA13, DPF3, C16orf54, FGF18, WNT3, STXBP4, RSRC1, SLC52A1, GPM6A, MTHFD2P1, OR7E126P, ZNF200, TRIM63, CDKL4, MAFF, TMEM266, TMEM105

Transcription factor: HNF4A (hepatocyte nuclear factor 4 alpha)
